TG(20:4(8Z,11Z,14Z,17Z)/18:1(11Z)/22:5(7Z,10Z,13Z,16Z,19Z))
Homo sapiens, Harmonizome dataset HMDB Metabolites of Enzymes

Link: http://www.hmdb.ca/metabolites/HMDB55583
Set type: metabolite
Association: protein-metabolite associations by manual literature curation
Measurement: association by literature curation

Genes (34):
APOA1, APOA4, APOA5, APOB, APOC3, APOE, CD36, CEL, CES1, CETP, CPT1A, CPT1B, CPT2, DGAT1, DGAT2, LIPA, LIPC, LIPE, LIPF, LIPG, LPL, MGLL, MOGAT1, MOGAT2, MOGAT3,
MTTP, P4HB, PLB1, PNLIP, PNLIPRP1, PNLIPRP2, PNPLA3, PNPLA4, SLC27A1
